HP_INTESTINAL_POLYP
Homo sapiens, MSigDB 2026.2.Hs, Human Phenotype Ontology

Intestinal polyp. A discrete abnormal tissue mass that protrudes into the lumen of the intestine and is attached to the intestinal wall either by a stalk, pedunculus, or a broad base. [https://orcid.org/0000-0002-0736-9199]

Exact source: HP:0005266

Members (48):
ACVRL1, AIP, ALK, APC, AXIN2, BMPR1A, BUB1, BUB1B, BUB3, CDKN2A, CEP57, CHEK2, CTNNB1, DICER1, ENG, EPCAM, FLCN, GDF2, GNAS, GPR101, GREM1, HEPACAM, KEAP1, KRAS, MBD4,
MDM2, MLH1, MSH2, MSH3, MSH6, MTOR, MUTYH, NTHL1, PDGFRA, PIK3CA, PMS1, PMS2, POLD1, POLE, PTCH1, PTEN, RNF43, SEC23B, SMAD4, STK11, TGFBR2, TP53, TRIP13
